Organism: Schizosaccharomyces pombe
Source: PomBase single-locus phenotype annotations

Genes whose perturbation gives this phenotype (1):
- set1 (histone H3-K4 methyltransferase Set1): set1delta (deletion, Western blot assay) PMID:25252312

Phenotype: abolished histone H3-K4 dimethylation during vegetative growth
A cellular process phenotype observed in the vegetative growth phase of the life cycle in which dimethylation of lysine at position 4 of histone H3 does not occur.
Identifier: FYPO:0004125
Synonyms: abolished histone H3 K4 dimethylation during vegetative growth; abolished histone H3K4me2 during vegetative growth; abolished histone lysine H3 K4 dimethylation during vegetative growth; histone H3-K4 dimethylation abolished during vegetative growth; histone H3-K4 dimethylation absent during vegetative growth
Parent terms: is a abolished histone H3-K4 methylation during vegetative growth
